Gene set: phosphatidylinositol phosphorylation
Species: Homo sapiens
Database: Harmonizome dataset GO Biological Process Annotations 2015
Description: The process of introducing one or more phosphate groups into a phosphatidylinositol, any glycerophosphoinositol having one phosphatidyl group esterified to one of the hydroxy groups of inositol. (Gene Ontology, GO_0046854)
Link: http://amigo.geneontology.org/amigo/term/GO:0046854
Set type: biological process

Genes (32):
BPNT1, BPNT2, IMPA1, IMPA2, INPP1, IP6K1, IP6K2, PI4K2A, PI4K2B, PI4KA, PI4KB, PIK3C2A, PIK3C2B, PIK3C2G, PIK3C3, PIK3CA, PIK3CB, PIK3CD, PIK3CG, PIK3R1, PIK3R2, PIK3R3, PIK3R6, PIKFYVE, PIP4K2A,
PIP4K2B, PIP4K2C, PIP5K1A, PIP5K1B, PIP5K1C, PIP5KL1, SMG1
